bmp receptor binding
Homo sapiens, Harmonizome dataset GO Molecular Function Annotations 2015

Interacting selectively and non-covalently with a BMP receptor. (Gene Ontology, GO_0070700)

Link: http://amigo.geneontology.org/amigo/term/GO:0070700
Set type: molecular function

Genes (8):
BMP2, BMP3, BMP4, BMP5, BMP6, BMP7, BMP8A, BMP8B
